# intracellular sodium ion homeostasis

Organism: Bos taurus
Source: Gene Ontology annotations
Aspect: biological process
Evidence codes: IBA biological aspect of ancestor; IEA electronic annotation

A homeostatic process involved in the maintenance of a steady state level of sodium ions within a cell.

Genes annotated directly (3):
- ATP1A2 (ATPase Na+/K+ transporting subunit alpha 2): involved in, IBA; IEA
- ATP1A3 (ATPase Na+/K+ transporting subunit alpha 3): involved in, IBA; IEA
- ATP1B3 (ATPase Na+/K+ transporting subunit beta 3): involved in, IBA; IEA

Genes annotated directly: involved in, IBA (6):
- ATP1B2 (ATPase Na+/K+ transporting subunit beta 2)
- ATP12A (ATPase H+/K+ transporting non-gastric alpha2 subunit)
- ATP1A1 (ATPase Na+/K+ transporting subunit alpha 1)
- ATP1B1 (ATPase Na+/K+ transporting subunit beta 1)
- ATP4B (ATPase H+/K+ transporting subunit beta)
- ATP4A (ATPase H+/K+ transporting subunit alpha)

Genes annotated directly: involved in, IEA (7):
CHP1, SCNN1A, SCNN1B, SCNN1G, SLC8A1, SLC9A1, SLC9A3

Identifier: GO:0006883
Synonyms: cellular sodium ion homeostasis
Parent terms: is a intracellular monoatomic cation homeostasis; is a sodium ion homeostasis
